# ZNF225 (zinc finger protein 225)

Organism: Homo sapiens
Source: ChEA3 tissue library, all tissues
Content: genes co-expressed with the factor in samples of this tissue

Co-expressed genes (300):
ZNF878, RP11-529H22.1, PTGES3P3, AC018638.1, L3MBTL2, HMGN2P6, IRAK1BP1, COX7BP2, OR1X1P, CTRC, CEP104, ETF1P2, HMGN2P3, ANKRD20A1, EIF3KP3, PDCL3P6, CNKSR3, GRIK1, THEM4, NEFL, PRIMA1, PPIAP23, RP11-193F5.4, RP11-454F8.2, PRKAR1AP1,
RP11-141P6.1, RPL30P14, MTCO3P12, RP11-291L19.1, L2HGDH, HSPE1P10, RP11-626I20.1, RPSAP66, SETP22, DZIP1, MED15P9, AC007237.2, RP11-54D18.2, HMGN2P18, RP11-618P17.4, MYL6P3, RP11-424C20.2, GABPB2, OLA1P2, CFAP92, SPC25, RP11-382D8.5, MROH8, RP11-209M4.1, RP11-94D20.1,
NPAP1P3, RP11-510I21.1, DUSP12P1, CTD-2158P22.4, PON3, UQCRHL, AC074019.2, SLC14A2, VDAC3P1, HSPA12A, POU3F4, MTND1P15, CAPS, FAM110D, OPHN1, LA16C-431H6.6, GHSR, KCNG1, HAP1, MTND4P30, CTD-2102P23.1, CDC37P1, MARK4, RP11-551L14.4, DOCK8-AS1,
H2AC10P, RP11-648O15.1, MED28P8, NMNAT1, PSMA4, KLF2P2, APOL5, COL28A1, CCL27, CA5A, MRPL2P1, KCNJ6, CCDC122, SRARP, ZNF714, ZDHHC15, RP11-231P20.6, ZNF431, SBF2, LRRN3, GUCY2GP, MORN4, YPEL1, EFCAB11, FGD4,
RP3-388M5.8, CEACAM22P, EPC1, RP11-80I15.1, GPR137C, EMC3-AS1, RP11-1021N1.1, ZNF490, MTATP8P1, RP11-400K9.2, ZNF587, GUSBP5, POLR2K, SCN10A, BMP8A, NPM1P4, DYNC1I2P1, VWC2L, ZRANB3, HMGN2P7, SUPT20HL1, CTD-2033A16.2, ORC4, RPL32P3, AP4S1,
RPL30P3, SERTM1, CEP135, PCDHA4, SLC35E3, ZNF785, AC240274.1, IL40, MRPS17P1, IFT22, ATP6AP1L, ZNF19, ZNF788P, AC005752.10, CTD-2228K2.2, HEMK1, TCF23, RP11-153I24.5, RP11-484L7.2, CRX, RNFT2, ZNF568, OSBPL6, C17orf75, PDE6A,
UBE2L5, ACBD7, RP11-307A17.2, FGF22, ARMC10, PTBP1P, GOLGA8T, RP11-506B6.7, FCAR, HDIP1, RPL5P32, LHFPL5, NEUROG3, CTC-281F24.3, CCNB3P1, MIOX, RP11-548H18.2, HSPD1P6, KLC3, CRPPA, PEX26, GFOD2, GEMIN6, ASB18, RND1,
CACYBPP2, ZNF204P, AMD1P4, MAGI2, TRHDE, DNAJC27, HSPA1A, SCRG1, RP11-566K19.12, ZNF713, CDK14, RP11-229P13.2, MTFMT, KCNE4, KIAA1586, CORIN, MORN3, DUSP19, GALR1, ZNG1E, DRC5, RBM28, ZNF660, ALMS1P1, SLC51A,
CFAP20DC, BNIP3P37, WDR93, GTF2IRD2, FBXL18, FRRS1L, SULT1C4, RP11-69L16.3, MRLN, ARL17B, STKLD1, ZKSCAN3, BRDT, IFT56, MAP1LC3BP1, PGBD4, OR7E125P, RP11-58E21.1, NPFFR1, CATSPERD, RBM12B, CBX3P5, CNBD2, EFCAB12, SELENOK,
AC009963.5, HCAR1, FBXO43, CSPG4P12, NPM1P29, KLHL33, RPS6P20, PKD1L2, KLF14, RP11-286N22.8, HES5, PTCH1, EPHX4, FGFBP3, SLC25A16, RPL34P1, STOML1, RPS6KA5, KCNG4, RP11-536P16.5, EMC2, RBBP5, AKR1D1, RP11-680E19.1, KPNA5,
ZBTB8B, RP11-15H20.8, ZNF567, ZNF850, CRIPT, SEC14L4, MCF2L2, MYO3B, AC016712.1, EGFL8, ZNF570, RIC3, ENPP6, TBXA2R, TERB1, TMEM105, ELOCP33, OR4A14P, SPATA21, INSYN1, ZNF793, PTPN20, RPL7P31, TMEM267, TRIM16L,
RP11-583F2.1, SLC26A8, CCT6B, RP11-2I17.1, MPLKIP, RP11-1016B18.1, FNBP1L, LEPROTL1, DAPK2, CTD-2521M24.4, SUGT1, AC111200.2, HSPE1, ZFP14, IZUMO2, ZNF383, DDX50P1, F2RL3, CDKL5, PLA2G2C, SLC19A4P, CTB-79E8.3, CTC-487M23.8, PRLHR, DUSP28
